Organism: Homo sapiens
Source: Harmonizome dataset NURSA Protein Complexes
Set type: protein complex
Association: protein-protein complex associations by identification of protein in complex recovered using IP-MS
Measurement: protein complex by immuno-precipitation followed by mass spectrometry

Genes (149):
ACTB, ACTG1, ACTL6A, AHCTF1, ALYREF, API5, ARHGEF2, ATF7IP, BAG1, C2CD3, C4A, C4B, CAND1, CDC5L, DCD, DDX17, DDX21, DDX3Y, DDX41, DDX5, DNAJA1, DSP, EEF1A1, EEF1A2, EEF1G,
ELOA, EXOSC10, EXOSC6, FHL3, FLG2, FLNA, FLRT3, GAPDH, H1-2, H1-6, H2AZ2, H2BC13, HDAC1, HMBOX1, HMX1, HNRNPH2, HNRNPK, HNRNPR, HNRNPU, HSP90AA1, HSP90AB1, HSPA1A, HSPA1B, HSPA1L, HSPA2,
HSPA5, HSPA6, HSPA8, HSPB1, HSPD1, IFIH1, IQGAP2, ITIH2, KDM1A, KHDRBS1, KIAA0825, LMNA, MAD1L1, MAP3K7, MATR3, MKI67, MTREX, MYH14, NAT10, NDRG1, NOLC1, NOP2, NOP56, NPM1, NUCLEOLIN,
NUMA1, PARP1, PBRM1, PCBP1, PCBP2, PFKFB2, PLEC, POLDIP3, POLR1A, POLR1C, POLR1E, POLR1G, POLR2E, PON1, PRC1, PRPF19, PTBP1, RAB37, RACGAP1, RBM39, RFC1, RFC2, RFC3, RFC4, RPL10A,
RPL11, RPL12, RPL13, RPL14, RPL18, RPL22, RPL24, RPL29, RPL37A, RPL4, RPL7, RPL7A, RPL8, RPLP2, RPS13, RPS14, RPS18, RPS19, RPS23, RPS26, RPS3, RPS6, RPS8, RUVBL1, RUVBL2,
SCAF4, SCAF8, SKA2, SKA3, SMARCC2, SRP14, TCOF1, TOP1, TOP2A, TOP2B, TRIM21, TRIM41, TRIM47, TUBA1C, TUBA3E, TUBB, TUBB2A, TUBB4B, TUBB6, TUBB7P, UBQLN1, VAT1L, VIM, ZMYM2

Gene list: SC-939 (BAG1)
